renal artery obstruction
Xenopus tropicalis, Alliance of Genome Resources disease annotations

Narrowing or occlusion of the RENAL ARTERY or arteries. It is due usually to ATHEROSCLEROSIS; FIBROMUSCULAR DYSPLASIA; THROMBOSIS; EMBOLISM, or external pressure. The reduced renal perfusion can lead to renovascular hypertension (HYPERTENSION, RENOVASCULAR).

Identifier: DOID:2972
Synonyms: Renal Artery Obstructions; Renal Artery Stenoses; Renal Artery Stenosis
Parent terms: is a renal artery disease; is a kidney disease; is a Arterial Occlusive Diseases
Evidence codes: IEA electronic annotation

Associated genes (2):
- cd40 (CD40 molecule, TNF receptor superfamily member 5): marker via orthology, IEA based on CD40 (Hsa)
- sod1 (superoxide dismutase 1): marker via orthology, IEA based on Sod1 (Rno)
